Organism: Homo sapiens
Source: Enrichr library lncHUB lncRNA Co-Expression
Set type: genes whose expression correlates most with the named gene across public RNA-seq samples
Resource: https://amp.pharm.mssm.edu/lnchub/

Genes (100):
- ADGB (androglobin)
- AK9 (adenylate kinase 9)
- ARMC2 (armadillo repeat containing 2)
- ARMC3 (armadillo repeat containing 3)
- BLTP1 (bridge-like lipid transfer protein family member 1)
- C6orf118 (chromosome 6 open reading frame 118)
- CAPS2 (calcyphosine 2)
- CARF (calcium responsive transcription factor)
- CCDC170 (coiled-coil domain containing 170)
- CCDC180 (coiled-coil domain containing 180)
- CCDC191 (coiled-coil domain containing 191)
- CCDC30 (coiled-coil domain containing 30)
- CCDC39 (coiled-coil domain 39 molecular ruler complex subunit)
- CCDC40 (coiled-coil domain 40 molecular ruler complex subunit)
- CDHR3 (cadherin related family member 3)
- CEP120 (centrosomal protein 120)
- CEP126 (centrosomal protein 126)
- CEP162 (centrosomal protein 162)
- CFAP206 (cilia and flagella associated protein 206)
- CFAP210 (cilia and flagella associated protein 210)
- CFAP221 (cilia and flagella associated protein 221)
- CFAP263 (cilia and flagella associated protein 263)
- CFAP299 (cilia and flagella associated protein 299)
- CFAP43 (cilia and flagella associated protein 43)
- CFAP46 (cilia and flagella associated protein 46)
- CFAP52 (cilia and flagella associated protein 52)
- CFAP54 (cilia and flagella associated protein 54)
- CFAP65 (cilia and flagella associated protein 65)
- CFAP70 (cilia and flagella associated protein 70)
- CFAP91 (cilia and flagella associated protein 91)
- CHIC1 (cysteine rich hydrophobic domain 1)
- CIMIP6 (ciliary microtubule inner protein 6)
- DCDC2B (doublecortin domain containing 2B)
- DDX17 (DEAD-box helicase 17)
- DDX5 (DEAD-box helicase 5)
- DNAH10 (dynein axonemal heavy chain 10)
- DNAH12 (dynein axonemal heavy chain 12)
- DNAH3 (dynein axonemal heavy chain 3)
- DNAH6 (dynein axonemal heavy chain 6)
- DNAH7 (dynein axonemal heavy chain 7)
- DNAH9 (dynein axonemal heavy chain 9)
- DNAI4 (dynein axonemal intermediate chain 4)
- DNAI7 (dynein axonemal intermediate chain 7)
- DNAJC27 (DnaJ heat shock protein family (Hsp40) member C27)
- DNAL1 (dynein axonemal light chain 1)
- DOP1A (DOP1 leucine zipper like protein A)
- DRC3 (dynein regulatory complex subunit 3)
- DTHD1 (death domain containing 1)
- DZIP3 (DAZ interacting zinc finger protein 3)
- EFCAB6 (EF-hand calcium binding domain 6)
- EFHC1 (EF-hand domain containing 1)
- EFHC2 (EF-hand domain containing 2)
- ERICH3 (glutamate rich 3)
- FAM216B (family with sequence similarity 216 member B)
- FAM227A (family with sequence similarity 227 member A)
- FAM47E (family with sequence similarity 47 member E)
- FAM81B (family with sequence similarity 81 member B)
- FLACC1 (flagellum associated containing coiled-coil domains 1)
- HYDIN (HYDIN axonemal central pair apparatus protein)
- IFT54 (intraflagellar transport 54)
- IFT88 (intraflagellar transport 88)
- INTU (inturned planar cell polarity protein)
- IQUB (IQ motif and ubiquitin domain containing)
- KCNRG (potassium channel regulator)
- KIF27 (kinesin family member 27)
- LRP2BP (LRP2 binding protein)
- LRRIQ1 (leucine rich repeats and IQ motif containing 1)
- MAK (male germ cell associated kinase)
- MAP3K19 (mitogen-activated protein kinase kinase kinase 19)
- MDH1B (malate dehydrogenase 1B)
- NEK11 (NIMA related kinase 11)
- NEK5 (NIMA related kinase 5)
- NHLRC3 (NHL repeat containing 3)
- NME9 (NME/NM23 family member 9)
- NPHP1 (nephrocystin 1)
- ODAD4 (outer dynein arm docking complex subunit 4)
- POLK (DNA polymerase kappa)
- PPIL6 (peptidylprolyl isomerase like 6)
- RABL2A (RAB, member of RAS oncogene family like 2A)
- RABL2B (RAB, member of RAS oncogene family like 2B)
- RFX3 (regulatory factor X3)
- RPGR (retinitis pigmentosa GTPase regulator)
- RSPH4A (radial spoke head component 4A)
- SAXO2 (stabilizer of axonemal microtubules 2)
- SERINC1 (serine incorporator 1)
- SESN1 (sestrin 1)
- SPATA18 (spermatogenesis associated 18)
- SPEF2 (sperm flagellar and cilia associated 2)
- SYNE1 (spectrin repeat containing nuclear envelope protein 1)
- TMEM232 (transmembrane protein 232)
- TP53BP1 (tumor protein p53 binding protein 1)
- TTC21A (tetratricopeptide repeat domain 21A)
- TTLL9 (tubulin tyrosine ligase like 9)
- VWA3B (von Willebrand factor A domain containing 3B)
- WDR19 (WD repeat domain 19)
- WDR35 (WD repeat domain 35)
- ZBBX (zinc finger B-box domain containing)
- ZC3H6 (zinc finger CCCH-type containing 6)
- ZNF483 (zinc finger protein 483)
- ZSCAN30 (zinc finger and SCAN domain containing 30)

Set: ARMC2-AS1
